Set: TG(18:2(9Z,12Z)/18:4(6Z,9Z,12Z,15Z)/18:3(9Z,12Z,15Z))
Species: Homo sapiens
Database: Harmonizome dataset HMDB Metabolites of Enzymes
Link: http://www.hmdb.ca/metabolites/HMDB52764
Set type: metabolite
Association: protein-metabolite associations by manual literature curation
Measurement: association by literature curation

Genes (34):
LIPA CPT2 CD36 P4HB PLB1 MGLL DGAT1 APOA4 MOGAT1 MTTP MOGAT2 PNLIPRP1 MOGAT3 APOA5 CES1 CETP PNPLA4 PNPLA3 LIPG LIPF LPL APOC3 LIPE APOE CPT1B
CPT1A LIPC APOB PNLIP SLC27A1 PNLIPRP2 CEL DGAT2 APOA1
